protein serine/threonine kinase activator activity
Candida tropicalis MYA-3404, Gene Ontology annotations

Binds to and increases the activity of a protein serine/threonine kinase.

Identifier: GO:0043539
Synonyms: protein ser/thr kinase activator activity
Parent terms: is a protein kinase activator activity
Aspect: molecular function
Evidence codes: IEA electronic annotation

Genes annotated directly (1):
- CTRG_03949 (serine/threonine protein kinase): enables, IEA
